microRNA set: regulation of transmembrane transporter activity
Species: Mus musculus
Database: miEAA, miRPathDB GO Biological process mature

microRNAs (2):
- mmu-miR-1912-3p
- mmu-miR-151-5p
